Organism: Rattus norvegicus
Source: Rat Genome Database disease ontology annotations
Evidence codes: ISO sequence orthology

Genes annotated directly (4):
- Acvrl1 (activin A receptor like type 1): ISO from ClinVar PMID:14684682
- Bmpr2 (bone morphogenetic protein receptor type 2): ISO from OMIM; ISO from ClinVar PMID:10903931
- Eng (endoglin): ISO from ClinVar PMID:26387786
- Tbx4 (T-box transcription factor 4): ISO from ClinVar PMID:15106123

Disease: primary pulmonary hypertension 1
Identifier: DOID:9009117
Synonyms: PAH; PHT; PPH1; PULMONARY HYPERTENSION, PRIMARY, 1
Parent terms: is a primary pulmonary hypertension
